hemochromatosis type 4
Rattus norvegicus, Alliance of Genome Resources disease annotations

A hemochromatosis that has material basis in heterozygous mutation in the SLC40A1 gene on chromosome 2q32.

Identifier: DOID:0111028
Synonyms: autosomal dominant hereditary hemochromatosis; ferroportin disease; hemochromatosis, autosomal dominant; hemochromatosis due to defect in ferroportin; HFE4
Parent terms: is a hemochromatosis
Evidence codes: IEA electronic annotation

Associated genes (1):
- Slc40a1 (solute carrier family 40 member 1): implicated via orthology, IEA based on SLC40A1 (Hsa), Slc40a1 (Mmu)
